Organism: Homo sapiens
Source: ChEA3 tissue library, lymphatic
Content: genes co-expressed with the factor in samples of this tissue

Co-expressed genes (300):
CENPC PPP5D1P TCEANC2 GVINP1 SP100 ATF7IP ANKRD44 TUBG1P NCOA3 LNPEP DDHD1 CCDC141 ANKRD12 ZNF551 ZKSCAN3 ZNF234 ZNF33A CRACR2A TYW5 ZNF207 LINC02898 NSUN4 TRANK1 HTN3 RP11-16E23.4
ZSCAN25 DCLRE1C AC141586.5 ARL17B INPP5D DOCK8 EXOG ZSCAN12 ZNF268 ZNF66 RHD ZKSCAN8 DOCK10 ZNF507 ZNF674 XRN1 RP11-34E5.4 PARP14 KAT7 ZNF7 CACNG8 NPIPB9 ZNF527 PROX2 ZNF791
ZNF660 POU5F2 ZNF566 FNDC9 AC016712.1 STAG3L2 ACTR3C SLC38A1 ZNF776 TLR1 DUSP18 RAD51B ODCP TRIM38 ZNF484 RP11-365F18.3 SCAF11 SP110 S100PBP ZNF790 VPS13B NOS1 RP11-449H3.3 PDE6A ZBP1
WDFY2 RAD51D ZNF221 TRIM22 ZNF506 SDR16C6P RP11-995C19.2 SAMD9L C11orf65 POLH SPDYE10 AC013264.1 CMTR2 RP11-468E2.4 WBP2NL CDKL1 ZNF526 TRAPPC11 P2RX5-TAX1BP3 ARL14EP SANBR BRI3BPP1 RAD9B RP4-641G12.3 ZNF114
USF3 TPRKBP2 C4orf36 TBCCD1 DDX6 SETX ZNF687 ZNF16 CYSLTR1 ORAI2 RP11-798G7.4 VCPIP1 VTI1A PCDHA10 KDM5A SAMD9 NCOR1 ARL17A CTD-2179L22.1 ZNF132 DOCK2 CTC-281F24.3 SPDYE9 UPK3BP1 ZNF441
ZNF669 TRIM5 MEIOC C9orf85 LRRC37A2 HINFP PDE12 SCO1 CYP20A1 ALG11 SLC60A2 ZNF226 SPDYE8 ZNF568 BLOC1S5 CEP135 HHLA2 SYNRG DENND4A SON ZNF708 ARMC8 SP140L GPR75 UBR2
LPIN1 HSPA8P15 RPS6KA5 ATF7IP2 MBNL1 ZNF17 ZNF701 PABPC1P11 NLRC3 LDHAL6CP ARL10 LDHAL6A RESF1 TMEM68 METTL22 CA6 SRBD1 TMEM154 GS1-124K5.2 TMEM78 RFT1 RP11-307A17.2 SHPRH AC096921.2 ZNF233
NME6 XXBAC-BPG246D15.9 SPG11 DDX50P1 ARID4A KDM4C RP11-420K14.6 L2HGDH INPP5B ZNF546 GPR132 TIMM10B AMER3 NPM1P37 ARID4B KICS2 XKR9 NEMF SMG1 MED23 BTBD18 ORC4 ZNF142 RNF34 EXOC8
NCOA2 KLHL28 TSSC2 ZNF430 ZNF141 CATSPERH SPDYE3 AC092881.1 AC008565.1 KRT8P33 GPATCH8 ZNF253 FBXL2 ATM RCSD1 SLC68A2P ATP9B PPIAL4G TVP23C XAF1 RP11-12J10.3 CRYBB2P1 SP4 RP11-454F8.2 RP11-511H9.3
OR4F13P STAG3L3 MS4A10 PCDHA9 ZCCHC4 ZNF594 PHC3 CLEC3A DPF2 SPDYE11 ZNF100 SRFBP1 CCR6 GPALPP1 ZNF317 RP11-10L12.2 MTND5P14 TOGARAM2 CREB3L2 CRLF3 USP37 VPS13C ZNF836 BOD1L1 TTC34
RAD54L2 PRORP NME9 MSANTD4 PHIP TUT4 HIF1AN ATPAF2 ZNF281 ZNF830 FAM185BP TMEM39A TMEM40 HELZ RP11-444E17.6 GADL1 ZNF510 ZNF726 ZNF880 NIPAL3 ESCO1 CDH8 CCDC142 HMGB1P10 ASH1L
NBPF2P PRORY DPP8 PXMP4 LINC02210 CYB5R5 AC011330.5 GOLGA6L22 MORC3 ZNF585A AC069063.2 INVS ZNF493 MTND1P10 ZNF737 SLFN12L MORN1 AQR RPUSD3 GMEB1 ZNF793 USP9YP4 ZNF460 TDP1 CLEC16A

Transcription factor: ZNF619 (zinc finger protein 619)
